Disease: cataract-glaucoma syndrome
Species: Homo sapiens
Database: GenCC gene-disease validity submissions
Identifier: MONDO:0015567

Genes (2):
- PITX3 (paired like homeodomain 3): supportive (autosomal dominant, Orphanet) PMID:9620774
- TRPM3 (transient receptor potential cation channel subfamily M member 3): limited (autosomal dominant, Ambry Genetics)
